Organism: Rattus norvegicus
Source: Gene Ontology annotations
Aspect: biological process
Evidence codes: IEA electronic annotation; IGI genetic interaction; ISO sequence orthology

Genes annotated directly (3):
- Taok2 (TAO kinase 2): involved in, IGI with UniProtKB:O08665, UniProtKB:P97333 (occurs in cerebral cortex neuron; occurs in cortical layer V) PMID:22683681; IEA; ISO
- Sema3a (semaphorin 3A): involved in, ISO
- Nrp1 (neuropilin 1): involved in, IEA; ISO

GO term: basal dendrite arborization
The process in which the anatomical structures of a dendritic tree are generated on the basal neuron side and organized into dendritic branches.
Identifier: GO:0150020
Parent terms: is a dendrite arborization; is a basal dendrite morphogenesis
